Gene list: Renal cell carcinoma 4
Species: Homo sapiens
Database: Enrichr library Rare Diseases GeneRIF ARCHS4 Predictions
Set type: genes associated with a disease
Resource: https://www.ncbi.nlm.nih.gov/gene/about-generif

Genes (200):
CALR, TBC1D9B, SLC16A3, SLC39A7, EHD2, SLC4A2, NDST1, LMNA, BCAR1, SPSB1, CHMP4B, CDC42BPB, TLN1, ATP13A3, PPARD, ANXA11, PICALM, PACSIN2, TRIM25, DLST, RAB35, KHNYN, MYOF, NOP9, ABCD1,
RAPGEF1, CIC, HDLBP, NOTCH2, SURF4, TSPAN4, TNIP1, NIBAN2, PXN, CYFIP1, FLNA, GRINA, TNS3, GRN, IGF2R, BAG6, CARM1, ZSWIM8, ACTN4, TMEM127, U2AF2, CNOT12, TBC1D2B, ADAM9, NUCB1,
CAPN2, TPD52L2, UBR4, MGAT1, BCL9L, PXDC1, RAB5C, DVL3, FOSL2, PLEKHM2, PLXND1, PHRF1, KIRREL1, CTNND1, PRKCSH, MYO9B, NFE2L1, MOGS, GAK, ANKRD52, AKT1S1, UPF1, GATAD2A, ZDHHC5, ANAPC2,
SLC12A4, PNPLA6, SNX9, ITGB5, SMG5, SEPTIN9, LRRC59, DAPK3, LRP10, NACC1, ADAM15, AKT1, TMEM63B, GANAB, GNS, PRRC2A, PKM, NAGLU, CRTAP, PTBP1, IL13RA1, ACTN1, KDM5C, MYO1C, SHC1,
ISY1-RAB43, COL18A1, WDR81, GNB2, TJP2, CAPNS1, SDF4, LAMP1, ANO6, B4GALT5, CMTR1, PLCB3, PLOD1, MAPKAPK2, RRBP1, GALNT2, OGFR, TRAF7, EHD4, ARFGAP1, CERS2, SNX33, EPAS1, PVR, COPG1,
DNM2, RAD23B, PFKFB3, LAMC1, NECTIN2, HNRNPUL1, TGOLN2, P4HB, TICAM1, WDR1, APH1A, SEC61A1, CLPTM1, ARHGEF11, ACIN1, TMBIM1, GAA, FAM120A, LRP1, ZC3H7B, MYH9, TPM4, ERF, APLP2, ECE1,
PCNX3, SCAF1, LAMB2, INTS1, AP3D1, MINK1, IRAK1, MAFK, LASP1, INF2, TAOK2, SZRD1, TMEM259, ERGIC1, NCOR2, PALM2AKAP2, CTNNA1, CLCN7, CHPF2, ABCC1, BLTP2, SBNO2, CEBPB, CLUH, INPPL1,
FURIN, ZC3H12A, ABL1, SQSTM1, MGAT4B, MMP14, ARHGEF2, SLC38A10, EIF4G1, SRC, FLII, UBE2Z, CD151, MYO1E, TRIP10, SUPT6H, PIEZO1, GCN1, CAPN1, CENPB, TFE3, SEC16A, BCL3, GPR107, PLXNB2
